Gene list: Stem cell:Fetal Liver
Species: Homo sapiens
Database: Enrichr library CellMarker Augmented 2021
Set type: marker genes of a cell type
Resource: http://biocc.hrbmu.edu.cn/CellMarker/

Genes (101):
ADAMTS12, ANGPTL2, ANK2, ARHGEF25, ASTN1, BGN, BRINP1, C1QTNF5, CACNA2D1, CADM3, CDH11, CDH2, CDO1, CLIP3, CNTFR, COL11A1, COL1A1, COL1A2, COL3A1, COL4A1, COL4A2, COL5A2, CRMP1, CXCL12, DKK3,
DLK1, DOK5, DPYSL3, DZIP1, EFS, FAM43B, FBLN1, FBXL7, FGFR1, FLNC, FNDC4, FREM1, FRZB, GAL3ST3, GAP43, GJA1, GPC6, GRIA3, HEPH, IGDCC4, IGF2, IGFBP5, ISLR, KCNT2, LDB2,
LRCH2, MAGEL2, MAP1B, MAP6, MEIS3, MFAP4, MMP2, MPDZ, NACAD, NDN, NES, NFATC4, NLGN4X, NREP, NTM, NYNRIN, OBSL1, OLFML3, OPCML, PABPC5, PCDH18, PCDHB15, PDGFRA, PDGFRB, PDZRN3,
PKDCC, PLPPR4, PTN, PTPRD, RAMP2, RASL12, RTL1, RUNX1T1, SEMA5B, SFRP1, SFRP2, SMARCA1, SPARC, ST8SIA2, STMN2, TCEAL7, THY1, TMEM35A, TMEM47, TRIL, TRO, TSPAN11, TUBB2B, VAT1L, ZNF423,
ZNF521
